LY6G5C (Homo sapiens): relations recorded in curated interaction databases

LY6G5C interacts with ATP7A (BioGRID) [PMID 33961781]; CCDC90B (BioGRID) [PMID 32877691]; DHRS4 (BioGRID) [PMID 33961781]; EOGT (BioGRID) [PMID 33961781]; ITGA8 (BioGRID) [PMID 33961781]; ITGAV (BioGRID) [PMID 33961781]; KCMF1 (BioGRID) [PMID 33961781]; MESD (BioGRID) [PMID 33961781]; RMND1 (BioGRID) [PMID 32877691]; SQSTM1 (BioGRID) [PMID 33961781]; TEX15 (BioGRID) [PMID 33961781]; TUBB8 (BioGRID) [PMID 33961781]; UBR1 (BioGRID) [PMID 33961781]; UBR4 (BioGRID) [PMID 33961781].